# regulation of hemocyte proliferation (GO:0035206)

Organism: Drosophila melanogaster
Source: FlyEnrichr library GO Biological Process GeneRIF
Set type: genes linked to the term through PubMed papers that mention both

Genes (19):
- Rho1 (Rho1)
- yki (yorkie)
- heix (heixuedian)
- edin (elevated during infection)
- cact (cactus)
- Galphaf (G protein alpha subunit f)
- Pvf3 (PDGF- and VEGF-related factor 3)
- Pvr (PDGF- and VEGF-receptor related)
- ush (u-shaped)
- kn (knot)
- Rel (Relish)
- ras (raspberry)
- dl (dorsal)
- dpp (decapentaplegic)
- imd (immune deficiency)
- jumu (jumeau)
- Pvf2 (PDGF- and VEGF-related factor 2)
- sd (scalloped)
- asrij (asrij)
